# trpm6

Organism: Homo sapiens
Source: Harmonizome dataset GeneRIF Biological Term Annotations
Set type: biological term
Association: gene-biological term associations from literature-supported statements describing functions of genes
Measurement: association by literature curation

transient receptor potential cation channel, subfamily M, member 6. This gene is predominantly expressed in the kidney and colon, and encodes a protein containing an ion channel domain and a protein kinase domain. It is crucial for magnesium homeostasis, and plays an essential role in epithelial magnesium transport and in the active magnesium absorption in the gut and kidney. Mutations in this gene are associated with hypomagnesemia with secondary hypocalcemia. Alternatively spliced transcript variants encoding different isoforms have been noted for this gene. [provided by RefSeq, Apr 2010] (NCBI Entrez Gene Database, 140803)

Genes (5):
- TRPM7 (transient receptor potential cation channel subfamily M member 7)
- JUN (Jun proto-oncogene, AP-1 transcription factor subunit)
- FOS (Fos proto-oncogene, AP-1 transcription factor subunit)
- EGF (epidermal growth factor)
- TRPM6 (transient receptor potential cation channel subfamily M member 6)
